ONYCHODYSTROPHY, OSTEODYSTROPHY, IMPAIRED INTELLECTUAL DEVELOPMENT, AND SEIZURES SYNDROME
Homo sapiens, Rat Genome Database disease ontology annotations

This disease is an autosomal recessive syndromic developmental disorder characterized by global developmental delay with impaired intellectual development, dysmorphic facial features, and hypoplastic terminal phalanges and nails. Patients have seizures or tonic posturing. The disorder is associated with a defect in GPI anchoring of membrane-bound proteins.

Identifier: DOID:9001770
Synonyms: GLYCOSYLPHOSPHATIDYLINOSITOL BIOSYNTHESIS DEFECT 24; GPIBD24; OORS; OORS syndrome; PIGF-RELATED CONDITION
Parent terms: is a intellectual disability; is a epilepsy; is a Malformed Nails; is a Metabolic Bone Diseases; is a Glycosylphosphatidylinositol Deficiency
Evidence codes: IAGP association of genotype and phenotype

Genes annotated directly (1):
- PIGF (phosphatidylinositol glycan anchor biosynthesis class F): IAGP from ClinVar; IAGP from OMIM
